Relations of Homo sapiens MAFA in curated interaction databases, through Pathway Commons

MAFA interacts with DBN1 (IntAct/BioGRID) [PMID 30021884]; H2BC9 (IntAct/BioGRID) [PMID 30021884]; ISL1 (BioGRID) [PMID 26180087]; KAT2B (BioGRID) [PMID 26180087]; KDM6A (BioGRID) [PMID 26180087]; MAF (HPRD) [PMID 12011435]; MAPK1 (HPRD) [PMID 11416124]; MAPK14 (HPRD) [PMID 11416124]; NCOA6 (BioGRID) [PMID 26180087]; NEUROD1 (BioGRID/HPRD) [PMID 15665000]; PAX6 (BioGRID) [PMID 26180087]; PDX1 (BioGRID/HPRD) [PMID 15665000]; RBBP5 (BioGRID) [PMID 26180087]; RNF4 (BioGRID) [PMID 29180619]; USP7 (BioGRID) [PMID 31822558].